GO term: asymmetric Golgi ribbon formation
Species: Bos taurus
Database: Gene Ontology annotations
Description: The asymmetric formation of a continuous ribbon of interconnected Golgi stacks of flat cisternae that contributes to the establishment of epithelial cell polarity.
Identifier: GO:0090164
Parent terms: is a Golgi ribbon formation; part of establishment of epithelial cell polarity
Aspect: biological process
Evidence codes: IEA electronic annotation

Genes annotated directly (1):
- MYO18A (myosin XVIIIA): involved in, IEA
